# rg3

Organism: Homo sapiens
Source: Harmonizome dataset GeneRIF Biological Term Annotations
Set type: biological term
Association: gene-biological term associations from literature-supported statements describing functions of genes
Measurement: association by literature curation

Genes (10):
TNFSF10, VEGFA, BIRC5, HIF1A, MAPK1, KCNA4, MAPK3, BAD, PIM3, KDR
